# p3 portion of the substantia nigra pars reticulata

Organism: Mus musculus (genes given as human orthologs)
Source: Harmonizome dataset Allen Brain Atlas Adult Mouse Brain Tissue Gene Expression Profiles
Set type: tissue
Association: gene-tissue associations by differential expression of gene across tissues
Measurement: gene expression by in situ hybridization

High expression (312):
CFTR, EPS15, FEZ1, TOR1B, CABYR, CST3, KHDRBS1, HABP2, ST13, HNRNPL, MAGI3, VIPAS39, BACE2, CCPG1, CD200R1, CBY1, ACTL9, SSTR1, UMPS, C2CD3, KRT31, TMEM132C, KRT16, FAM110C, FBLN1,
BLM, SNAI3, F13B, RAP1GAP2, SEMA4B, IAPP, ITGB6, PHF12, RHEBL1, WNT7B, ZSWIM5, PRRT4, GSTM4, LIX1, ZNG1A, EIF4G2, KCND3, CTSS, IDH3A, DHRS7C, GUCY2C, SLC44A4, NSUN4, RAG1, LGALS4,
LMO2, LAP3, EIF5A, COMMD5, TMOD2, GAL3ST4, ARSK, STC2, LUC7L, TLR6, NTSR1, ALG8, FGL2, GIGYF2, LCK, SPATS2L, VWDE, FTSJ1, PSMD10, TDRD9, YIPF4, SPTLC1, CPE, FANK1, EPPIN-WFDC6,
LBH, IGF2BP3, KDF1, LYZL4, TIFAB, UBALD2, ZSWIM1, ARHGDIB, PPAT, ASPRV1, SPAG1, ICAM4, MTHFD2, RBM6, UNG, ESRP1, MYOC, VWCE, LMO4, C6orf120, SPTY2D1, MYLK, MINDY3, EIF3L, CAVIN3,
ELP2, DPAGT1, TMA16, SBNO2, SLC26A4, ENOX2, PTGIS, MCM5, FLAD1, RAB38, NRAP, FOXR1, IFNA4, CXCL13, DPPA4, STYXL1, MTFP1, OMA1, ABCF1, CYC1, PABPC4L, ACE2, EFCAB7, ZDHHC13, TNFRSF17,
MUC13, ALDH1A1, CDO1, SDC4, NR1I3, SLC13A3, PABPC4, VASH2, ARHGAP21, SBF1, ICOS, DERA, LUM, ZFP42, ADCY9, SYCP1, ABCB4, TRIM68, ITGBL1, MRPS5, KRT79, ZFYVE19, GK, ALDH1L2, ZCCHC9,
NEU3, REEP3, P2RY10, SHISA2, GJA1, PABPC1, ARHGAP45, IGF2, PLLP, SLC26A6, EBP, DUOXA1, MVB12B, DCDC2, F2, C1QA, CYTIP, MTCH1, QPCT, LENEP, CD81, TMEM219, PTHLH, GDF2, PNPLA2,
MFNG, FNBP4, TELO2, WBP4, AOAH, XRCC2, CDX1, CLK4, CNOT10, BAIAP2L1, BEND5, ALOX5AP, SIRT3, EEFSEC, APOE, KCNE4, PRMT7, AAAS, MBD3L1, CCND3, KPNA4, ANTXR2, SLC6A3, MYL6B, TMEM100,
BRI3BP, GET3, DCPH1, ADH7, RETSAT, ITGB7, PLA2G15, EHF, THBS3, SYT17, SPEM1, CEP41, MRPL44, ZBTB20, EXO5, CWC15, ASPN, TGFBR1, ALPG, FGF3, AIF1L, RABEPK, CDK5, TNFRSF25, PCDH20,
SUGT1, SPON2, RPAP2, PUM3, NRP1, PDXP, YWHAG, CRIPTO, GGT1, CCL19, POU4F3, NSMCE3, CPNE2, VWA1, OLFML3, LILRA5, ATXN7L2, MMP14, RAB27A, CSRP1, HOXC10, GDAP1L1, CDCA7, CHRM5, THYN1,
ALG9, ART4, TSPYL1, CHRNB3, RNASE10, EIF3A, SLC51A, G3BP1, JARID2, GTF2F2, TTLL3, SIRT2, EXTL2, ARL5A, IFFO2, ST18, RNF122, LMBR1L, APLF, KCNG3, PIK3C2A, NFYC, DEPP1, CD44, PELI2,
EN1, DNAAF11, MPI, CEP192, PIWIL4, SH3BP5, OLIG1, IL38, RAB7B, DENND1B, HMG20B, TIPRL, CCR1, CPXM2, EAF2, TSPAN33, MACROD1, RHOD, MED31, CPNE4, NCSTN, UPF1, SERPINA6, HEXB, SERINC4,
LAIR1, P4HA2, THOC1, TFF1, MATN1, AGMAT, MISP, NTN1, ELOVL3, ADCY6, ISL2, SARDH

Low expression (403):
C4orf17, GRPEL2, MS4A13, EXD1, TRAPPC3L, OAS2, CXorf65, MTRFR, CASP16P, KRT82, LCN6, SYCP3, KCP, IRF4, EBF1, IFT54, FARP1, ERICH3, GCFC2, ADAM17, FOXN2, PHC3, THADA, PTPRH, B3GNT7,
EFCC1, CNTN3, LAPTM4B, BYSL, GABPA, CCL5, PLAC8L1, VSIG10L, SHOC1, SLX4IP, GDPD5, SNAPC2, SENP1, CXXC4, TESK1, B4GALT4, LILRB3, SMARCA4, NPB, SLC40A1, UMODL1, RIN3, MCM7, TMEM209, CSTA,
UMOD, ZDHHC21, HEG1, LILRB4, MIER3, ASB2, GRM6, PHETA2, ZNF502, COL27A1, OR8D4, RNF7, LOC100506944, SGO1, AGXT2, RHBDL3, BTNL2, ZNF799, FRAS1, PCM1, GPR19, AGR3, PIK3CB, APOBR, TPGS2,
SLC30A7, STPG3, CCDC97, TMTC1, HIVEP3, ZNF800, STYXL2, RAB33A, UTS2B, MEIG1, HOXB8, SYT10, WDR17, MYBPC1, TUBGCP6, MGAT2, SPATA22, PDE8A, AASS, TSGA10, PDIA2, SOCS3, NUP210L, IFIT1, WDR33,
IHO1, OR13C8, LGR6, TBL1X, FAM227A, DIP2C, HOXA2, AGAP1, LOC102288414, TAF11, SLC37A1, SS18, SLC35D1, CATSPER1, TMEM229A, SETD2, RRM1, MSH6, POLH, OTOF, LOC730159, KRT84, LOC100505767, MGA, MALL,
TBC1D30, POLQ, SLC22A15, DUSP4, QRICH1, PITPNM3, TREM1, ZNF341, MEFV, CD207, CIB1, CEP128, FSTL4, MOSPD2, NINL, HGF, METAP1, PHF3, PENK, OMD, NANOS2, CLDN9, PLIN1, SHC4, LYPD6,
TBC1D2B, CATSPERZ, C8G, GRID2IP, DTL, KCNH7, GRM2, OR1D2, ELAPOR2, MXD1, CABLES1, NPNT, VPS9D1, RRAD, ELL2, GOLGA7B, GSC2, RTP1, REG3A, ABCA13, ZNF595, C10orf71, LIG4, GNPDA2, GNAI3,
DRC10, EXPH5, BSDC1, XRRA1, CCR6, GPRC5A, SMAD1, SPMIP9, KCTD20, ROS1, KANK3, ADORA3, EP300, DYNC2LI1, RHOF, SNW1, PCYT1A, PSEN2, NDUFAF2, MFSD2B, TLN2, B3GAT3, NUP153, TACR2, SLC5A7,
IL36A, ZNF687, KHSRP, SPOPL, DYRK1A, STXBP5L, GSTM2, KLHL32, PPP1R15B, FAM124A, DLGAP5, TRIM10, MINPP1, H1-3, PLA2G5, REV3L, INS, SFTPC, SUPT6H, ZNF804A, ZFP90, MDGA2, CEP152, SLF1, PAG1,
SUMO3, TGM6, UBL4A, TMEM190, ANKRD52, ABCC8, OIT3, LRRC34, PCLAF, PGAP3, RBM15, TBX3, RWDD3, SP4, ATPSCKMT, PCDHAC1, HMBS, DRD1, GCC1, PUSL1, ARHGAP33, ZNF652, ZSWIM2, OR5AR1, SH3PXD2A,
NIPAL4, CEACAM1, GREM1, OXNAD1, PARD3B, RASEF, VIPR2, CDK5RAP2, ARHGEF17, WNT3, RTF1, CDH7, NDUFAF7, CLDN23, PRORP, SLAMF1, NFAM1, CDCA8, OR4N5, ERICH6, TNFSF15, CTNNA2, COPS3, CDK6, DDX42,
OTOP3, FGF7, IL5RA, TRPV2, ZNF771, RBFOX1, TRIM36, RPS10, SATB2, MEIS2, TMEM44, RNF19B, TOX, MAN2B2, SNN, ACSL1, OSBPL1A, NRG3, GPR176, CHMP3, IMP4, AVL9, EVX1, PTER, DDX6,
GGA3, KCNJ2, RNF103, CYP2C18, PSMD8, SERPINB2, TTLL4, LIG3, QTGAL, NDUFAF8, INTS3, NHS, PM20D2, PPP1R3D, GLG1, DNMT3L, SLC12A1, GIPR, CKLF, GPAM, CC2D1B, EYA4, KLRB1, KISS1R, SLC35E4,
NSDHL, DPEP2, RAVER1, ARL11, ZNF274, ITFG2, RNASEH1, FAM229B, NSUN6, DUSP9, CPT1A, SH3GL1, KCNMB1, BHLHE40, CD46, TRMT61A, HNRNPR, EML1, NDST4, PAK1, MYBPH, TRHDE, NUP210, KCNJ12, DNAJB14,
UBXN7, MIDN, TM7SF2, EOMES, THEMIS, CRYBG2, GLI1, MARS1, RPS6KA5, UXT, UTRN, PKDREJ, TNFAIP8, CIAO2A, ALG6, CIC, PRKX, TRMT112, DNMT3A, MFSD11, RHOT1, ATR, GBX2, ZNF628, EXOC1,
GAS2L3, TEKT5, TMEM52, TSLIG3B, DZIP3, WFIKKN1, ADH4, FCAMR, ORMDL2, TP53, PTPN14, MSL3, TRUB1, MECOM, NLRP9, KCNK4, MPHOSPH10, OR51I2, SLC13A1, WNT16, APOL2, EHMT1, DHX32, TMOD3, ANAPC7,
SPACA9, MROH9, ZIC3
